Organism: Homo sapiens
Source: miEAA, miRWalk Pathways mature

microRNAs (253):
hsa-let-7a-5p, hsa-let-7b, hsa-let-7b-5p, hsa-let-7c, hsa-let-7c-5p, hsa-let-7d-5p, hsa-let-7e-5p, hsa-let-7f-5p, hsa-let-7g-5p, hsa-let-7i-5p, hsa-miR-1-3p, hsa-miR-100-5p, hsa-miR-101-3p, hsa-miR-101-5p, hsa-miR-103a-3p, hsa-mir-106a, hsa-miR-106a-5p, hsa-mir-106b, hsa-miR-106b-3p, hsa-miR-106b-5p, hsa-miR-107, hsa-miR-10a-5p, hsa-miR-10b-5p, hsa-miR-122-5p, hsa-miR-1226-3p,
hsa-miR-1229-3p, hsa-miR-124-3p, hsa-miR-1245a, hsa-miR-125a-5p, hsa-miR-125b-5p, hsa-miR-126-3p, hsa-miR-1260b, hsa-miR-128-3p, hsa-miR-1285-3p, hsa-miR-129-1-3p, hsa-miR-130a-3p, hsa-miR-130b-3p, hsa-miR-130b-5p, hsa-miR-132-3p, hsa-miR-133a-3p, hsa-miR-133b, hsa-miR-134-5p, hsa-miR-135a-5p, hsa-miR-135b-5p, hsa-miR-136-5p, hsa-miR-137-3p, hsa-miR-138-5p, hsa-miR-140-3p, hsa-miR-140-5p, hsa-miR-141-3p,
hsa-miR-142-3p, hsa-miR-143-3p, hsa-miR-144-3p, hsa-miR-145-5p, hsa-miR-146a-5p, hsa-miR-146b-5p, hsa-miR-147a, hsa-miR-148a-3p, hsa-miR-148b-3p, hsa-miR-149-3p, hsa-miR-149-5p, hsa-miR-150-5p, hsa-miR-151a-3p, hsa-miR-153-3p, hsa-miR-155-5p, hsa-miR-15a-5p, hsa-miR-15b-5p, hsa-miR-16-1-3p, hsa-miR-16-2-3p, hsa-miR-16-5p, hsa-miR-17-3p, hsa-miR-17-5p, hsa-miR-181a-5p, hsa-miR-181b-5p, hsa-miR-181c-5p,
hsa-miR-181d-5p, hsa-miR-182-5p, hsa-miR-183-5p, hsa-miR-185-5p, hsa-miR-186-5p, hsa-miR-18a-3p, hsa-miR-18a-5p, hsa-miR-18b-5p, hsa-miR-1908-5p, hsa-miR-190a-5p, hsa-miR-192-5p, hsa-miR-193b-3p, hsa-miR-194-5p, hsa-miR-195-5p, hsa-miR-196a-5p, hsa-miR-196b-5p, hsa-miR-197-3p, hsa-miR-199a-3p, hsa-miR-199a-5p, hsa-miR-199b-5p, hsa-miR-19a-3p, hsa-miR-19b-1-5p, hsa-miR-19b-3p, hsa-miR-200a-3p, hsa-miR-200b-3p,
hsa-miR-200c-3p, hsa-miR-203a-3p, hsa-miR-204-5p, hsa-miR-205-5p, hsa-miR-206, hsa-miR-20a-5p, hsa-miR-20b-5p, hsa-miR-21-5p, hsa-miR-210-3p, hsa-miR-211-5p, hsa-miR-212-3p, hsa-miR-214-3p, hsa-miR-215-5p, hsa-miR-216a-5p, hsa-miR-217-5p, hsa-miR-218-5p, hsa-miR-22-3p, hsa-miR-221-3p, hsa-miR-222-3p, hsa-miR-223-3p, hsa-miR-224-5p, hsa-miR-23a-3p, hsa-miR-23b-3p, hsa-miR-24-2-5p, hsa-miR-24-3p,
hsa-miR-25-3p, hsa-miR-26a-5p, hsa-miR-26b-5p, hsa-miR-27a-3p, hsa-miR-27b-3p, hsa-miR-28-5p, hsa-miR-296-3p, hsa-miR-296-5p, hsa-miR-29a-3p, hsa-miR-29b-3p, hsa-miR-29c-3p, hsa-miR-301a-3p, hsa-miR-301b-3p, hsa-miR-302a-3p, hsa-miR-302b-3p, hsa-miR-302c-3p, hsa-miR-302d-3p, hsa-miR-30a-3p, hsa-miR-30a-5p, hsa-miR-30b-5p, hsa-miR-30c-5p, hsa-miR-30d-5p, hsa-miR-31-3p, hsa-miR-3144-3p, hsa-miR-32-5p,
hsa-miR-320a-3p, hsa-miR-320b, hsa-miR-324-3p, hsa-miR-324-5p, hsa-miR-326, hsa-miR-328-3p, hsa-miR-330-3p, hsa-miR-331-3p, hsa-miR-335-5p, hsa-miR-337-3p, hsa-miR-338-3p, hsa-miR-33a-5p, hsa-miR-342-3p, hsa-miR-342-5p, hsa-miR-34a-5p, hsa-miR-34b-3p, hsa-miR-34b-5p, hsa-miR-34c-5p, hsa-miR-361-5p, hsa-miR-3620-3p, hsa-miR-365a-3p, hsa-miR-372-3p, hsa-miR-373-3p, hsa-miR-374a-5p, hsa-miR-374b-5p,
hsa-miR-375-3p, hsa-miR-376a-3p, hsa-miR-377-3p, hsa-miR-378a-3p, hsa-miR-379-5p, hsa-miR-380-5p, hsa-miR-383-5p, hsa-miR-3929, hsa-miR-3934-5p, hsa-miR-421, hsa-miR-423-3p, hsa-miR-423-5p, hsa-miR-424-5p, hsa-miR-425-5p, hsa-miR-429, hsa-miR-433-3p, hsa-miR-449a, hsa-miR-449b-5p, hsa-miR-449c-5p, hsa-miR-451a, hsa-miR-454-3p, hsa-miR-455-3p, hsa-miR-483-3p, hsa-miR-483-5p, hsa-miR-484,
hsa-miR-485-5p, hsa-miR-494-3p, hsa-miR-497-5p, hsa-miR-500a-5p, hsa-miR-501-5p, hsa-miR-503-5p, hsa-miR-504-5p, hsa-miR-505-3p, hsa-miR-505-5p, hsa-miR-519a-3p, hsa-miR-519c-3p, hsa-miR-519d-3p, hsa-miR-520b-3p, hsa-miR-520c-3p, hsa-miR-520g-3p, hsa-miR-520h, hsa-miR-532-3p, hsa-miR-542-5p, hsa-miR-548d-3p, hsa-miR-559, hsa-miR-605-5p, hsa-miR-608, hsa-miR-612, hsa-miR-615-3p, hsa-miR-622,
hsa-miR-625-5p, hsa-miR-629-5p, hsa-miR-630, hsa-miR-633, hsa-miR-652-3p, hsa-miR-663a, hsa-miR-7-5p, hsa-miR-708-5p, hsa-miR-744-5p, hsa-miR-765, hsa-miR-766-3p, hsa-miR-769-3p, hsa-miR-769-5p, hsa-miR-874-3p, hsa-miR-877-3p, hsa-miR-877-5p, hsa-miR-885-5p, hsa-miR-9-5p, hsa-miR-92a-1-5p, hsa-miR-92a-3p, hsa-miR-92b-3p, hsa-miR-93-3p, hsa-miR-93-5p, hsa-miR-96-5p, hsa-miR-98-5p,
hsa-miR-99a-5p, hsa-miR-99b-3p, hsa-miR-99b-5p

microRNA set: WP2256 Integrated Pancreatic Cancer Pathway
